Organism: Homo sapiens
Source: Harmonizome dataset HMDB Metabolites of Enzymes
Set type: metabolite
Association: protein-metabolite associations by manual literature curation
Measurement: association by literature curation

Genes (108):
KSR1, STAC3, PRKD1, CDIPT, DGKB, PRKCI, VAV2, AGK, PNLIPRP2, ARHGEF2, DGAT2, PGS1, CDS1, PLCH1, PLCD3, TRPC7, RASSF1, VAV3, PLCH2, PLCG1, MOGAT3, MYO9B, ARHGAP29, ARAF, MOGAT1,
CDS2, SGMS2, LIPC, PRKCZ, LIPF, CDC42BPG, AWAT2, DAGLB, ARHGAP45, GAL3ST1, GMIP, DGAT2L6, BRAF, PLPP1, PCYT1A, PLEKHM1, PRKCA, PLCB2, PRKCH, PNLIPRP1, PRKD2, UNC13B, CEL, CHPT1, DGKQ,
DGAT1, DGKK, PLCB1, TNS2, DAGLA, LIPE, KSR2, PRKCQ, PLEKHM3, PNPLA2, DGKD, PRKD3, RASGRP4, PLCD4, DGKH, DGKA, DGKI, RASGRP2, LIPG, SGMS1, PITPNM1, MOGAT2, PRKCB, LPL, UNC13A,
AWAT1, TRPC6, CDC42BPB, PRKCD, ROCK2, PLCE1, PLPP2, DGKE, PLPP3, RAF1, PLCB4, ROCK1, TRPC3, SLC27A1, PNPLA3, RAPGEF2, PNLIPRP3, PLCD1, UNC13C, DGKG, AKAP13, PLCB3, PRKCE, PLCG2, ARHGEF28,
CDC42BPA, PNLIP, DEF8, PNPLA4, CIT, PLCZ1, RASGRP1, PRKCG

Gene list: DG(18:1n7/0:0/20:3n6)
Link: http://www.hmdb.ca/metabolites/HMDB56186
